progressive familial intrahepatic cholestasis type 2
Homo sapiens, GenCC gene-disease validity submissions

Identifier: MONDO:0011156

Genes (1):
- ABCB11 (ATP binding cassette subfamily B member 11): strong (autosomal recessive, Labcorp Genetics (formerly Invitae)) PMID:15300568 PMID:16039748; supportive (autosomal recessive, Orphanet) PMID:9806540 PMID:15791618; definitive (autosomal recessive, G2P) PMID:9806540 PMID:10579978; definitive (autosomal recessive, Natera)
